Organism: Homo sapiens
Source: TFLink, small-scale evidence

Targets (1):
- CASP3 (caspase 3): inferred by curator [TRRUST]; PMID 20530714, 29087512

Transcription factor: PHF10 (PHD finger protein 10)
